# monoatomic anion transport

Organism: Caenorhabditis elegans
Source: Gene Ontology annotations
Aspect: biological process
Evidence codes: IEA electronic annotation

The directed movement of a monoatomic anion, into, out of or within a cell, or between cells, by means of some agent such as a transporter or pore. Monatomic anions (also called simple anions) are negatively charged ions consisting of exactly one atom.

Genes annotated directly (3):
- abts-2 (Bicarbonate transporter-like transmembrane domain-containing protein): involved in, IEA
- abts-1 (Anion exchange protein): involved in, IEA
- abts-3 (Bicarbonate transporter-like transmembrane domain-containing protein): involved in, IEA

Further genes annotated to more specific terms (96):
acc-1, acc-2, acc-3, acc-4, avr-14, avr-15, B0303.11, best-1, best-10, best-11, best-12, best-13, best-14, best-15, best-16, best-17, best-18, best-19, best-2, best-20, best-21, best-22, best-23, best-24, best-25,
best-26, best-3, best-4, best-5, best-6, best-7, best-8, best-9, C09B9.85, clh-1, clh-2, clh-3, clh-4, dat-1, exc-4, exl-1, exp-1, F10E7.9, gab-1, glc-1, glc-2, glc-4, gphr-1, gphr-2, kcc-1,
kcc-2, kcc-3, lgc-23, lgc-24, lgc-28, lgc-32, lgc-33, lgc-34, lgc-35, lgc-36, lgc-37, lgc-38, lgc-39, lgc-40, lgc-41, lgc-42, lgc-43, lgc-44, lgc-45, lgc-46, lgc-47, lgc-48, lgc-49, lgc-50, lgc-51,
lgc-52, lgc-53, lgc-54, lgc-55, lgc-56, lgc-57, lgc-58, mod-1, nkcc-1, ooc-3, sulp-1, sulp-2, sulp-3, sulp-4, sulp-5, sulp-6, sulp-7, sulp-8, T04B8.5, ttyh-1, vdac-1

Identifier: GO:0006820
Parent terms: is a monoatomic ion transport
Child terms with annotated genes: chloride transport (94); monoatomic anion transmembrane transport (97)
